luteinization
Homo sapiens, miEAA, miRPathDB GO Biological process mature

microRNAs (2):
- hsa-miR-143-3p
- hsa-miR-630
